# NONHSAG012703

Organism: Homo sapiens
Source: miEAA, NPInter precursor

microRNAs (5):
- hsa-mir-148b
- hsa-mir-6838
- hsa-mir-107
- hsa-mir-181d
- hsa-mir-181c
